# CDK15 (cyclin dependent kinase 15)

Organism: Homo sapiens
Source: KEA3, prePPI library
Content: binding partners predicted by PrePPI

Interacting proteins (187):
STK38, MAP4K5, MYLK, MAPKAPK5, MAP3K7, ANK1, MYO3B, EIF2AK2, MAP3K2, TSSK1B, MAPK15, PRKACA, PRKACB, SGK2, PLK1, CFLAR, FLT1, NOP58, MAP3K3, TRIB1, MAST1, YWHAE, TSSK2, ROCK1, MAPK8,
NLK, CDKL1, RPS6KA2, PLK5, AFF4, BMPR1B, MAPKAPK2, PRKCE, STK11, IGF1R, PRKCA, CDK5R2, MAPK10, MAP3K10, SRC, MATK, TSSK3, CIT, HSP90AA1, MAPK6, AURKA, COXFA4, CDK13, PAK2, DYRK3,
PRKCZ, DAPK2, TNNI3K, KALRN, PDGFRB, PRKG2, WNK3, ANKRD55, JAK1, JAK3, CAMKK1, CDK14, FGFR4, CSNK2A1, JUP, CSNK1E, TTBK2, NEK9, LIMK1, CDK9, CDK5R1, GRK2, EPHA10, RPS6KA4, CCT2,
FKBP5, PRKD1, LATS2, CHUK, RBM14, PRKCB, MAP3K5, NRBP1, MAP4K1, MAP2K3, SRPK2, CAMK1G, SIK1, MAPK4, CCND1, PDPK1, PNCK, LATS1, CCNA1, CAMK2A, MARK2, ANKK1, PHKG2, KSR2, PDCL,
MAP3K6, MAP3K21, PRKAA1, KSR1, ERN2, BMX, ROR1, DYRK1A, PLS3, MAP3K8, PRKCQ, PSKH2, DYRK1B, ATAD3B, PRKAR2B, PLK2, CDK2, USH1G, DAPK1, SRCIN1, EGFR, NEK6, CSNK2A2, MYLK2, TEC,
HSP90AB1, ANKRD42, MAPK8IP3, SIK3, ILK, IRAK1, TRIB3, STK32B, CLK3, EP300, MAPK1, CDC37, CDK1, GSK3B, PAK4, MAPK12, CAMK4, PRKAR2A, HIPK4, SGK3, PHKG1, RPS6KA6, STK35, CAMK2B, YWHAQ,
CAMK1, ABL2, CAMKK2, MAPKAPK3, CDC42BPG, GRK5, MAST2, PRKCD, PRKACG, CCT4, MAP4K3, CDK18, PAK1, AAK1, TGFBR1, PRKAR1B, STK25, MAP3K20, PRKD2, CCND3, TBCK, RPS6KA5, ESPN, MOK, MAPK11,
TNK2, TTBK1, CCNB1, ULK2, SIK2, MAP3K11, DAPK3, GSK3A, CCT6B, ERBB3, RBL1, CDKL5
